# sensory organ development (GO:0007423)

Organism: Drosophila melanogaster
Source: FlyEnrichr library GO Biological Process 2018
Set type: genes annotated to a Gene Ontology biological process

Genes (140):
ab, Abi, ac, al, amos, Amun, aos, aPKC, Arp3, Arpc1, ase, Asx, atk, ato, Atx2, B-H1, B-H2, bchs, BobA, Brd, Bx, C15, cato, cbt, Cdk8,
CG11893, CG13465, CG14204, CG2604, CG2767, CG32301, CG7755, Chi, chm, chn, ck, CkIIalpha, CtBP, ctp, Cul3, CycC, CycE, Cyfip, Cyp303a1, da, dally, dap, Dark, Diap1, Diap2,
Delta, dpp, Dref, Dronc, dsx, E(spl)m2-BFM, E(spl)m4-BFM, E(spl)m6-BFM, E(spl)malpha-BFM, Eb1, ebi, ed, edl, Egfr, Ehbp1, exd, eyg, Fkbp14, frc, fred, fw, Gug, H, holn1, hpo,
Hs6st, IKKepsilon, insc, jagn, kto, l(2)gd1, l(2)gl, mbl, MED17, mib1, msi, N, NAT1, neur, noc, numb, Nup154, oc, Ocho, Pcyt1, phyl, pnr, Poxn, Ppcs, pros,
pyd, Rab11, rdo, rdx, rn, salm, salr, sc, Sce, Scr, scra, sd, Sec15, sens, seq, Ser, sgg, shot, sina, sinah, skd, Sox15, spdo, Stim, Syn2,
tant, tap, temp, Ten-m, Tom, toy, Traf4, trc, trx, tup, tws, ush, Utx, WASp, wds
